positive regulation of autophagosome maturation
Macaca mulatta, Gene Ontology annotations

Any process that activates or increases the frequency, rate or extent of autophagosome maturation.

Identifier: GO:1901098
Synonyms: activation of autophagosome maturation; positive regulation of autophagic vacuole fusion; positive regulation of autophagosome fusion; up regulation of autophagic vacuole fusion; up regulation of autophagic vacuole maturation; up regulation of autophagosome maturation
Parent terms: is a positive regulation of organelle organization; is a positive regulation of macroautophagy; is a positive regulation of protein-containing complex disassembly; is a regulation of autophagosome maturation
Regulates: positively regulates autophagosome maturation
Aspect: biological process
Evidence codes: IBA biological aspect of ancestor; IEA electronic annotation; ISS sequence or structural similarity

Genes annotated directly (5):
- ADRB2 (adrenoceptor beta 2): involved in, IEA; ISS
- CALCOCO2 (calcium binding and coiled-coil domain 2): involved in, IEA; IBA
- FYCO1 (FYVE and coiled-coil domain autophagy adaptor 1): involved in, IBA; IEA
- SMCR8 (SMCR8-C9orf72 complex subunit): involved in, IEA
- TOM1 (target of myb1 membrane trafficking protein): involved in, IEA
